Organism: Xenopus laevis
Source: Gene Ontology annotations
Aspect: biological process
Evidence codes: IEA electronic annotation; ISS sequence or structural similarity

Genes annotated directly (2):
- mturn.S (maturin, neural progenitor differentiation regulator homolog (Xenopus) S homeolog): acts upstream of or within, ISS
- pithd1.L (PITH (C-terminal proteasome-interacting domain of thioredoxin-like) domain containing 1 L homeolog): acts upstream of or within, ISS; IEA

GO term: positive regulation of megakaryocyte differentiation
Any process that activates or increases the frequency, rate or extent of megakaryocyte differentiation.
Identifier: GO:0045654
Synonyms: up regulation of megakaryocyte differentiation; up-regulation of megakaryocyte differentiation; upregulation of megakaryocyte differentiation
Parent terms: is a positive regulation of myeloid cell differentiation; is a regulation of megakaryocyte differentiation
Regulates: positively regulates megakaryocyte differentiation
